Organism: Homo sapiens
Source: Harmonizome dataset GO Biological Process Annotations 2023
Set type: biological process
Association: gene-biological process associations from curated gene annotations
Measurement: association by literature curation

Genes (36):
AHCYL1 CDK11A CDK11B CDK9 CWC22 DHX9 HNRNPK IWS1 JMJD6 LARP7 MAGOH MAGOHB METTL16 NCBP1 NR5A1 PAPOLA PTCD2 QKI RBM20 RBM23 RBM39 RBM8A SAFB SAFB2 SLTM
SON SRPK1 SRPK2 SRPK3 SRRM1 SRSF10 SRSF3 SUPT6H TIA1 YTHDC1 ZFP36L1

Gene set: regulation of mRNA processing
Any process that modulates the frequency, rate or extent of mRNA processing, those processes involved in the conversion of a primary mRNA transcript into a mature mRNA prior to its translation into polypeptide. (Gene Ontology, GO_0050684)
Link: http://amigo.geneontology.org/amigo/term/GO_0050684
